negative regulation of blood coagulation
Xenopus laevis, Gene Ontology annotations

Any process that stops, prevents, or reduces the frequency, rate or extent of blood coagulation.

Identifier: GO:0030195
Synonyms: down regulation of blood coagulation; down-regulation of blood coagulation; downregulation of blood coagulation
Parent terms: is a regulation of blood coagulation; is a negative regulation of coagulation; is a negative regulation of wound healing; is a negative regulation of hemostasis
Regulates: negatively regulates blood coagulation
Child terms with annotated genes: negative regulation of platelet activation (2); fibrinolysis (2)
Aspect: biological process
Evidence codes: IEA electronic annotation

Genes annotated directly (2):
- serpine2.L (serpin peptidase inhibitor, clade E (nexin, plasminogen activator inhibitor type 1), member 2 L homeolog): acts upstream of or within, IEA
- serpine2.S (serpin peptidase inhibitor, clade E (nexin, plasminogen activator inhibitor type 1), member 2 S homeolog): acts upstream of or within, IEA

Further genes annotated to more specific terms (4):
cpb2.S, tmx1.L, tmx1.S, cpb2.L
